PDGFRL
Homo sapiens, miEAA, miRTarBase mature

microRNAs (2):
hsa-miR-25-3p, hsa-miR-26b-5p
